# MSC (musculin)

Organism: Homo sapiens
Source: ChEA3 tissue library, muscle
Content: genes co-expressed with the factor in samples of this tissue

Co-expressed genes (300):
TULP3, XPOT, LARP6, TRIB3, BGN, CDR2, PPP1R18, ALDH1L2, ARF4, RALA, GARS1, GOLGA5, SLC22A15, PXDC1, ATP10D, SRPRA, ACVR1, SEL1L, LURAP1L, BACE2, SLC9A1, SEC24D, TCEA1, GSDME, RAB32,
KLHDC7B, THBS2, CSGALNACT2, CALHM2, ABHD4, KDSR, SLC35B3, TGIF1, DCTD, SLC29A3, SNX9, PHETA2, LIMA1, CDC42EP1, NSMAF, SLC3A2, GAB2, CERCAM, ARL4C, TTC7A, GPX8, RP11-443P15.2, VDR, RAB11FIP5, LOX,
SEC63, SEC61A1, OSMR, SLC2A10, WARS1, HSPA5, ARHGEF2, STX5, AFAP1, GPR176, LAPTM4A, MTHFD1L, SPARC, SPOCK1, PRELID3A, KDELR2, GFPT1, GORASP2, DAB2, TRAM1, PLK3, RRAGC, GADD45A, REXO2, FAM114A1,
SERPINB8, CDKN1A, TSHZ3, CPQ, C11orf24, RNH1, NECAP2, RAB43, GLT8D1, SPATA18, ADM2, SEC31A, ATF5, KDELR3, TBC1D10A, SLC6A9, NUDT18, SMIM15, AIDA, RCN3, AC093616.4, COL16A1, SFXN3, SNAPC2, SLC35C1,
DYRK3, BET1L, NHS, TMEM39A, TMEM167B, EDEM1, MSANTD3, NFE2L2, UBE2Z, MFSD2A, SRXN1, PSMD5, ZBTB21, PABPC1, SRPRB, PRRC1, TMEM43, PCDHGB5, TGOLN2, TFAP2E, TMEM248, FICD, RELA, FYN, CARS1,
DOK1, ANXA1, RAB1A, GPER1, HERPUD1, GLIS2, CYB561, EDIL3, ARL4D, KIF3C, TBL2, STX2, SARS1, PI4K2A, STT3A, YIPF5, LGALS3, CMKLR2, THBS3, SLC25A43, ABHD17C, KRT8P26, COL1A2, SLC1A5, TMEM243,
ELF4, LTBP2, PARVA, ARCN1, SLFN11, PLBD2, AZI2, PCDHGA4, PGM3, LRP1, SLFN5, TTC8, DNAAF8, BAX, UTP25, SPSB1, SH2D4A, CLBA1, PABPC1P4, TMEM87B, EXT1, NLRP1, FN1, NGF, DUSP14,
GDF15, PKD2, RNF24, GTPBP2, TRAM2, FRMD6, CDK2AP1, TMEM214, RAB5C, NPAS2, ALG2, TOR1A, ELOVL5, GOLT1B, ABL1, SGMS2, RASSF1, ARFGAP3, PHLDA3, LMAN1, TOR1B, AP3S1, PLSCR4, FAP, SELENOM,
FYRD1, NCOA7, ADAMTS2, SLC7A11, TSSK5P, RNF185, UGDH, COL6A2, TBC1D20, SSR1, SGCE, MYOF, EVA1A, NAGK, PIGV, ADAM12, MPZL1, NDEL1, RP1-130H16.18, TMEM54, GOLPH3, DSE, ANO10, P4HA2, PLPP5,
NAALADL1, SPTLC1, ALDH18A1, CEP170B, SPIRE1, UNC50, TCFL5, CD99, DERL1, SERINC3, COL6A1, CBLN3, DNASE2, DRAM1, SLC41A2, SH3PXD2B, STX12, XBP1, RAB5A, COPB1, CDR2L, PEA15, CABLES1, SYT11, EHD2,
TRIM35, CTIF, B4GALT1, GLT8D2, TOX2, SSC5D, ARFIP2, EFEMP1, LPCAT2, C17orf67, MRC2, LOXL2, RBM43, LRRC27, COPG1, TM9SF1, SPRED2, RRBP1, ERLEC1, LTBR, SEC24A, MAP4K5, KIF3B, DAP, MMP17,
IMPDH1, JOSD1, AC108463.2, WDR46, ITGA11, RUNX1, GXYLT2, ANKIB1, POFUT2, MAN2B1, MGAT1, WHR1, CTSA, FNDC3B, CBR3, CORO2B, GORAB, ZFP69B, PMM1, CPXM2, TMED2, SERPINE2, SLC17A5, B3GNT9, GNG12
